# MSpapapap

Organism: Caenorhabditis elegans
Source: WormBase anatomy annotations

embryonic cell

Genes expressed here (2):
- egl-18 (Putative transcription factor egl-18): WBPaper00004833
- elt-6 (Transcription factor elt-6): WBPaper00004833

Identifier: WBbt:0006622
Parent terms: is a apoptotic cell; is a embryonic cell
